# decreased queuosine level in tRNA

Organism: Schizosaccharomyces pombe
Source: PomBase single-locus phenotype annotations

A phenotype in which one or more transfer RNA (tRNA) molecules contains fewer queuosine residues than normal.

Genes whose perturbation gives this phenotype (2):
- qng1 (protein qng1): qng1delta (deletion, Substance quantification) PMID:24911101
- qtr1 (queuine tRNA-ribosyltransferase): qtr1delta (deletion, Substance quantification) PMID:24911101

Further genes annotated to more specific terms (1):
SPOM_SPCC320.08

Identifier: FYPO:0003427
Synonyms: reduced queuosine content of tRNA; reduced queuosine level in tRNA
Parent terms: is a abnormal phenotype
Child terms with annotated genes: queuosine absent from tRNA (2)
